Gene list: Inh L1-3 SST FAM20A - Brain
Species: Homo sapiens
Database: Enrichr library HuBMAP ASCTplusB augmented 2022
Set type: marker genes of a cell type
Resource: https://hubmapconsortium.github.io/ccf-asct-reporter/

Genes (102):
- ACTL6B (actin like 6B)
- ASIC2 (acid sensing ion channel subunit 2)
- BEX5 (brain expressed X-linked 5)
- CACNG3 (calcium voltage-gated channel auxiliary subunit gamma 3)
- CALY (calcyon neuron specific vesicular protein)
- CAMK1G (calcium/calmodulin dependent protein kinase IG)
- CAMKV (CaM kinase like vesicle associated)
- CARTPT (CART prepropeptide)
- CCDC85A (coiled-coil domain containing 85A)
- CCK (cholecystokinin)
- CFAP90 (cilia and flagella associated protein 90)
- CHGA (chromogranin A)
- CLEC2L (C-type lectin domain family 2 member L)
- CRH (corticotropin releasing hormone)
- CTNNA2 (catenin alpha 2)
- CTXN2 (cortexin 2)
- CTXN3 (cortexin 3)
- DACH2 (dachshund family transcription factor 2)
- DDX25 (DEAD-box helicase 25)
- DLGAP2 (DLG associated protein 2)
- DMRTC1B (DMRT like family C1B)
- DRD1 (dopamine receptor D1)
- DUSP26 (dual specificity phosphatase 26)
- EPHB6 (EPH receptor B6)
- GABRA5 (gamma-aminobutyric acid type A receptor subunit alpha5)
- GABRG2 (gamma-aminobutyric acid type A receptor subunit gamma2)
- GAD2 (glutamate decarboxylase 2)
- GFRA2 (GDNF family receptor alpha 2)
- GLT1D1 (glycosyltransferase 1 domain containing 1)
- GNG3 (G protein subunit gamma 3)
- GRM3 (glutamate metabotropic receptor 3)
- HMGCLL1 (3-hydroxy-3-methylglutaryl-CoA lyase like 1)
- HPCA (hippocalcin)
- HPCAL4 (hippocalcin like 4)
- HS3ST2 (heparan sulfate-glucosamine 3-sulfotransferase 2)
- HS6ST3 (heparan sulfate 6-O-sulfotransferase 3)
- HTR2C (5-hydroxytryptamine receptor 2C)
- JAKMIP1 (janus kinase and microtubule interacting protein 1)
- JPH3 (junctophilin 3)
- KCNC2 (potassium voltage-gated channel subfamily C member 2)
- KNCN (kinocilin)
- LL0XNC01-16G2.1
- LRRTM1 (leucine rich repeat transmembrane neuronal 1)
- LRTM2 (leucine rich repeat transmembrane protein 2)
- LY6H (lymphocyte antigen 6 family member H)
- MARCHF11 (membrane associated ring-CH-type finger 11)
- MC4R (melanocortin 4 receptor)
- MPPED1 (metallophosphoesterase domain containing 1)
- NAPB (NSF attachment protein beta)
- NELL1 (neural EGFL like 1)
- NKAIN2 (sodium/potassium transporting ATPase interacting 2)
- NPY (neuropeptide Y)
- NPY5R (neuropeptide Y receptor Y5)
- NSG2 (neuronal vesicle trafficking associated 2)
- OLFM1 (olfactomedin 1)
- OLFM3 (olfactomedin 3)
- PCDH8 (protocadherin 8)
- PCP4L1 (Purkinje cell protein 4 like 1)
- PCSK2 (proprotein convertase subtilisin/kexin type 2)
- PCSK5 (proprotein convertase subtilisin/kexin type 5)
- PDYN (prodynorphin)
- PENK (proenkephalin)
- PHF24 (PHD finger protein 24)
- PNMA3 (PNMA family member 3)
- PPP1R1A (protein phosphatase 1 regulatory inhibitor subunit 1A)
- PRMT8 (protein arginine methyltransferase 8)
- PSD (pleckstrin and Sec7 domain containing)
- PTPN5 (protein tyrosine phosphatase non-receptor type 5)
- RAB3C (RAB3C, member RAS oncogene family)
- RFPL1 (ret finger protein like 1)
- RIMBP2 (RIMS binding protein 2)
- RUNDC3A (RUN domain containing 3A)
- RXRG (retinoid X receptor gamma)
- SCN3B (sodium voltage-gated channel beta subunit 3)
- SERPINI1 (serpin family I member 1)
- SERTM1 (serine rich and transmembrane domain containing 1)
- SLC32A1 (solute carrier family 32 member 1)
- SMIM10L2A (small integral membrane protein 10 like 2A)
- SNAP91 (synaptosome associated protein 91)
- SST (somatostatin)
- STMN2 (stathmin 2)
- SULT4A1 (sulfotransferase family 4A member 1)
- SVOP (SV2 related protein)
- SYN2 (synapsin II)
- SYNDIG1L (synapse differentiation inducing 1 like)
- SYNPR (synaptoporin)
- SYT13 (synaptotagmin 13)
- SYT5 (synaptotagmin 5)
- TAC1 (tachykinin precursor 1)
- TAC3 (tachykinin precursor 3)
- TAFA1 (TAFA chemokine like family member 1)
- TAFA2 (TAFA chemokine like family member 2)
- TCEAL5 (transcription elongation factor A like 5)
- TMEM130 (transmembrane protein 130)
- TMEM179 (transmembrane protein 179)
- TMEM196 (transmembrane protein 196)
- TMEM35A (transmembrane protein 35A)
- UBE2QL1 (ubiquitin conjugating enzyme E2 QL1)
- VSTM2A (V-set and transmembrane domain containing 2A)
- VWC2L (von Willebrand factor C domain containing 2 like)
- WIF1 (Wnt inhibitory factor 1)
- ZCCHC12 (zinc finger CCHC-type containing 12)
